PCAT1 (Homo sapiens): relations recorded in curated interaction databases

PCAT1 interacts with AAMP (BioGRID) [PMID 31903119]; CASD1 (BioGRID) [PMID 31903119]; EP300 (BioGRID) [PMID 33742100]; FAF2 (BioGRID) [PMID 31903119]; GJA10 (BioGRID) [PMID 31903119]; GRWD1 (BioGRID) [PMID 31903119]; HNRNPH1 (BioGRID) [PMID 31903119]; NAV3 (BioGRID) [PMID 31903119]; PCCB (BioGRID) [PMID 31903119]; PCLO (BioGRID) [PMID 31903119]; PDIA3 (BioGRID) [PMID 31903119]; RPL11 (BioGRID) [PMID 31903119]; TUFM (BioGRID) [PMID 31903119].